Organism: Mus musculus
Source: MSigDB 2026.2.Mm, GO biological process

Members (93):
Bhlhe23, Cdhr1, Pde6c, Ptn, Vegfa, Mir124a-1, Rpgr, Casz1, Fam151b, Dzank1, Dscam, Rp1l1, Mir182, Samd11, Mir96, Prdm1, Rabl2, Ndp, Agtpbp1, Rp1, Pdgfb, Cep290, Rom1, Cfap418, Rdh13,
Mfsd2a, Epg5, Cfh, Cntf, Tmem67, Bbs1, Rorb, Ahi1, Rpgrip1, Alms1, Prph2, Nr2e3, Arl3, Samd7, Ihh, Crb2, Fscn2, Bbs4, Olfm3, Cabp4, Rab37, Th, Cnga3, Dlx2, Gnat2,
Trpm1, Elp6, Thy1, Ppp2r3a, Ttc8, Gnat1, Prcd, Crb1, Slc4a7, Sdk2, Ift140, Gngt1, Cngb1, Nphp4, Naglu, Tulp1, Nrl, Mir183, Prom1, Ift56, Otx2, Grk1, Hcn1, Tug1, Dio3,
Ccdc66, Mfrp, Ntrk2, Sox8, Pax6, Sox9, Shh, Dlx1, Nphp1, Ift20, Stat3, Notch1, Mir124a-2, Prkci, Crx, Tmem216, Pcare, Bbs10

Set: GOBP_PHOTORECEPTOR_CELL_DIFFERENTIATION
photoreceptor cell differentiation
Exact source: GO:0046530
